GO term: cardiac muscle tissue growth involved in heart morphogenesis
Species: Gallus gallus
Database: Gene Ontology annotations
Description: The developmental growth of cardiac muscle tissue that contributes to the shaping of the heart.
Identifier: GO:0003245
Parent terms: is a growth involved in heart morphogenesis; is a cardiac muscle tissue growth; part of cardiac muscle tissue morphogenesis
Aspect: biological process
Evidence codes: IEA electronic annotation

Genes annotated directly (1):
- S1PR1 (sphingosine-1-phosphate receptor 1): involved in, IEA
